Organism: Homo sapiens
Source: Harmonizome dataset GO Biological Process Annotations 2025
Set type: biological process
Association: gene-biological process associations from curated gene annotations
Measurement: association by literature curation

Genes (10):
MLLT3, UFL1, TP53, SP7, ACE, BATF, SFRP1, LMBR1L, MEOX1, HOXB4

Set: hematopoietic stem cell differentiation
The process in which a relatively unspecialized cell acquires specialized features of a hematopoietic stem cell. A stem cell is a cell that retains the ability to divide and proliferate throughout life to provide progenitor cells that can differentiate into specialized cells. (Gene Ontology, GO_0060218)
Link: http://amigo.geneontology.org/amigo/term/GO:0060218
